Dystonia 18
Homo sapiens, Enrichr library Rare Diseases AutoRIF ARCHS4 Predictions

Set type: genes associated with a disease
Resource: https://amp.pharm.mssm.edu/geneshot/

Genes (200):
ACIN1, ACTN4, ADD1, AKT1, AKT2, ALDOA, ANAPC2, ANKRD52, AP3D1, ASXL1, ATAD3A, ATN1, ATXN2L, ATXN7L3, BAG6, BLTP2, BSG, BTBD2, CABIN1, CAD, CAPN15, CARM1, CCAR2, CDK16, CENPB,
CHAF1A, CHD3, CHERP, CIC, CIZ1, CLASRP, CLUH, CMTR1, CNOT3, CPSF1, CPSF7, CSNK1G2, DAZAP1, DCAF15, DDB1, DDX11, DENND4B, DGKZ, DHX37, DHX38, DNM2, DPP8, DUS1L, DVL1, EEF2,
EIF3B, EIF4G1, EP400, FAM168B, FBRSL1, FBXL19, FUS, GANAB, GATAD2A, GCN1, GIT1, GNB1, GSK3A, GTF3C1, HCFC1, HDC, HDGF, HIRA, HK1, HNRNPL, HNRNPUL1, HNRNPUL2, HTT, HUWE1, ILF3,
INCENP, INPPL1, INTS1, KAT2A, KDM5C, KHSRP, KIFC1, KLC2, KMT2B, LDB1, LENG8, LMNB2, LONP1, MAP4, MAPK8IP3, MAZ, MCM3AP, MDC1, MEGF8, MFN2, MINK1, MLLT1, MLLT6, MOGS, MPRIP,
MTA1, MYBBP1A, MYO18A, NACC1, NCAPD2, NCOR2, NELFB, NEURL4, NFE2L1, NOC2L, NOP9, NPLOC4, NSD2, NUMA1, NUP210, OGDH, PFKP, PHF19, PHRF1, PI4KA, PIEZO1, PKD1, PKD1P1, PKM, PKN1,
PLCG1, PLEKHM2, POLD1, POLR2A, POLRMT, POM121, PPFIA4, PPP1R12C, PPP1R9B, PPP3R1, PPP6R1, PRKCSH, PRPF19, PRPF8, PRR12, PRRC2A, PRRC2B, PTBP1, PTPA, PTPN23, RANGAP1, RAVER1, REXO1, RP11-958N24.1, RPTOR,
RTEL1, RUSF1, SART1, SBF1, SCAF1, SCRIB, SENP3, SEPTIN9, SF1, SF3A2, SKI, SLC4A2, SMG5, SND1, SNRNP200, SNRNP70, SRCAP, SREBF2, SRRM2, SSRP1, STRN4, SUGP2, SUN2, SUPT5H, SUPT6H,
SYMPK, TAF15, TAOK2, TBC1D9B, THOP1, TMEM259, TNPO2, TRIM28, TRRAP, U2AF2, UBA1, UBR4, UBTF, UPF1, USF2, USP19, USP5, VARS1, VN1R110P, WDTC1, WNK1, XAB2, YBX1, ZC3H7B, ZNF865
